Relations of Homo sapiens CAPZB in curated interaction databases, through Pathway Commons (part 2 of 2)

CAPZB interacts with MRPL20 (IntAct/BioGRID/HPRD) [PMID 16169070]; MRPL46 (BioGRID) [PMID 35271311]; MRPS22 (BioGRID) [PMID 35271311]; MRPS23 (BioGRID) [PMID 35271311]; MRPS26 (BioGRID) [PMID 35271311]; MRPS27 (BioGRID) [PMID 35271311]; MSN (BioGRID) [PMID 35831314]; MTCL1 (BioGRID) [PMID 33961781, 35271311]; MTDH (BioGRID) [PMID 35271311]; MTHFD1L (BioGRID) [PMID 35271311]; MTNAP1 (BioGRID) [PMID 35271311]; MTPN (BioGRID/HPRD) [PMID 12488317, 33961781, 35271311]; MYBL2 (BioGRID) [PMID 35271311]; MYC (BioGRID) [PMID 29467282, 35013218]; MYCBP (BioGRID) [PMID 35271311]; MYH10 (BioGRID) [PMID 35271311]; MYH11 (IntAct/BioGRID) [PMID 26496610]; MYH9 (IntAct/BioGRID) [PMID 26496610, 35271311]; MYL6 (BioGRID) [PMID 35271311]; MYL9 (BioGRID) [PMID 35271311]; MYLK (IntAct/BioGRID) [PMID 32707033]; MYO18A (IntAct/BioGRID) [PMID 26496610]; MYO19 (IntAct/BioGRID) [PMID 26496610]; MYO1B (BioGRID) [PMID 35271311]; MYO1C (BioGRID) [PMID 35271311].
CAPZB interacts with MYO1D (BioGRID) [PMID 35271311]; MYO5B (BioGRID) [PMID 26344197]; MYO5C (IntAct/BioGRID) [PMID 26496610, 35271311]; MYO6 (BioGRID) [PMID 35271311]; NAA10 (BioGRID) [PMID 35831314]; NACA (BioGRID) [PMID 35271311]; NAP1L1 (BioGRID) [PMID 35271311]; NAP1L4 (BioGRID) [PMID 35271311]; NAPA (BioGRID) [PMID 26344197, 35831314]; NCBP1 (IntAct/BioGRID) [PMID 32960270, 35831314]; NCL (BioGRID) [PMID 35271311]; NDN (IntAct/BioGRID) [PMID 32529326]; NDUFA3 (BioGRID) [PMID 35271311]; NDUFA5 (BioGRID) [PMID 35271311]; NDUFA7 (IntAct/BioGRID) [PMID 30021884]; NDUFA8 (BioGRID) [PMID 35271311]; NDUFAB1 (BioGRID) [PMID 35271311]; NEDD4 (BioGRID) [PMID 35831314]; NEFM (BioGRID) [PMID 35271311]; NELFA (BioGRID) [PMID 35271311]; NEXN (BioGRID) [PMID 35271311]; NFKB1 (BioGRID) [PMID 35831314]; NFX1 (BioGRID) [PMID 31059266]; NFYB (BioGRID) [PMID 35271311]; NFYC (BioGRID) [PMID 35271311].
CAPZB interacts with NIN (BioGRID) [PMID 28718761]; NINL (BioGRID) [PMID 26485645]; NIPBL (BioGRID) [PMID 35271311]; NME2 (BioGRID) [PMID 35271311]; NMRAL1 (BioGRID) [PMID 31796584]; NONO (BioGRID) [PMID 35271311]; NOSIP (BioGRID) [PMID 35271311]; NPM1 (BioGRID) [PMID 35271311]; NRBP1 (BioGRID) [PMID 35271311]; NSUN2 (BioGRID) [PMID 35271311]; NT5DC2 (BioGRID) [PMID 35271311]; NTRK1 (BioGRID) [PMID 25921289]; NUCB2 (BioGRID) [PMID 35271311]; NUDCD2 (BioGRID) [PMID 32665550]; NUDT16L1 (BioGRID) [PMID 35271311]; NUFIP2 (BioGRID) [PMID 35271311]; NUMA1 (BioGRID) [PMID 35831314]; NUP214 (BioGRID) [PMID 35271311]; NUPR1 (BioGRID) [PMID 32780723]; OBI1 (BioGRID) [PMID 35271311]; OBSL1 (BioGRID) [PMID 24711643, 35271311]; OCRL (IntAct) [PMID 25107275]; OGA (BioGRID) [PMID 35831314]; OIP5 (BioGRID) [PMID 35271311]; OSBP (BioGRID) [PMID 35271311].
CAPZB interacts with OSBPL8 (BioGRID) [PMID 35271311]; OTUB1 (BioGRID) [PMID 35831314]; PAAF1 (BioGRID) [PMID 35831314]; PABPC1 (BioGRID) [PMID 35271311]; PABPC4 (BioGRID) [PMID 35271311]; PAFAH1B1 (BioGRID) [PMID 35271311]; PALS1 (BioGRID) [PMID 35271311, 35831314]; PAN2 (BioGRID) [PMID 23398456]; PAPSS1 (BioGRID) [PMID 22863883]; PARD6B (BioGRID) [PMID 35831314]; PARP1 (BioGRID) [PMID 35271311]; PARS2 (BioGRID) [PMID 35271311]; PATJ (BioGRID) [PMID 35831314]; PAXIP1 (BioGRID) [PMID 22990118]; PCID2 (BioGRID) [PMID 26344197]; PCM1 (BioGRID) [PMID 35271311]; PCMTD2 (BioGRID) [PMID 35271311]; PDCD4 (BioGRID) [PMID 35271311]; PDHA1 (BioGRID) [PMID 35831314]; PDHB (BioGRID) [PMID 35271311]; PDIA6 (BioGRID) [PMID 35271311]; PDLIM7 (IntAct/BioGRID) [PMID 26496610]; PEAK1 (BioGRID) [PMID 35271311]; PER2 (BioGRID) [PMID 35122331]; PFDN2 (BioGRID) [PMID 35271311].
CAPZB interacts with PFN2 (BioGRID) [PMID 35831314]; PGAM5 (BioGRID) [PMID 35271311]; PHB1 (BioGRID) [PMID 35271311]; PHLDB2 (BioGRID) [PMID 35271311]; PIAS1 (BioGRID) [PMID 34537242]; PICALM (BioGRID) [PMID 35271311]; PIH1D1 (BioGRID) [PMID 28515276]; PIK3C2A (BioGRID) [PMID 35271311]; PIK3C3 (BioGRID) [PMID 35271311]; PIK3R4 (BioGRID) [PMID 35271311]; PIKFYVE (BioGRID) [PMID 35271311]; PIM3 (IntAct/BioGRID) [PMID 32707033]; PIP4K2A (BioGRID) [PMID 35831314]; PKN2 (BioGRID) [PMID 35271311]; PKP2 (BioGRID) [PMID 35271311]; PLEKHA4 (BioGRID) [PMID 31091453]; PLEKHO1 (IntAct/BioGRID) [PMID 28514442, 33961781, 35271311]; PLEKHO2 (IntAct/BioGRID) [PMID 26186194, 28514442, 33961781, 35271311]; PLS3 (BioGRID) [PMID 35271311]; POLD1 (BioGRID) [PMID 35271311]; POLR1A (BioGRID) [PMID 35271311]; POLR3D (BioGRID) [PMID 35271311]; POP1 (BioGRID) [PMID 35271311]; PPFIA1 (BioGRID) [PMID 35271311]; PPFIBP1 (BioGRID) [PMID 35271311].
CAPZB interacts with PPIA (BioGRID) [PMID 35271311]; PPP1CA (BioGRID) [PMID 29669786, 35271311, 35831314]; PPP1CB (IntAct/BioGRID) [PMID 26496610, 35271311, 35831314]; PPP1CC (IntAct/BioGRID) [PMID 26496610, 35271311]; PPP1R12A (BioGRID) [PMID 35271311]; PPP1R9A (BioGRID) [PMID 33961781, 35271311]; PPP1R9B (BioGRID) [PMID 35271311]; PPP2R1A (BioGRID) [PMID 35271311]; PPP2R2B (IntAct/BioGRID) [PMID 19156129]; PPT1 (BioGRID) [PMID 26217791]; PRC1 (BioGRID) [PMID 31586073]; PRKAB2 (IntAct) [PMID 24625528]; PRKACA (BioGRID) [PMID 35271311]; PRKAR1A (BioGRID) [PMID 35831314]; PRKN (BioGRID) [PMID 35256949, 35509820]; PRMT1 (BioGRID) [PMID 34728620, 35271311]; PRMT3 (BioGRID) [PMID 35831314]; PRNP (IntAct/BioGRID) [PMID 29791485, 36543142]; PRPS1 (BioGRID) [PMID 35271311]; PRPS2 (BioGRID) [PMID 35271311]; PRPSAP2 (BioGRID) [PMID 35271311]; PRRC2A (BioGRID) [PMID 35271311]; PRRC2C (BioGRID) [PMID 35271311]; PSMA4 (BioGRID) [PMID 35271311, 35831314]; PSMA5 (BioGRID) [PMID 34831298].
CAPZB interacts with PSMA7 (BioGRID) [PMID 35271311]; PSMB1 (BioGRID) [PMID 35271311, 35831314]; PSMB6 (BioGRID) [PMID 35831314]; PSMC2 (BioGRID) [PMID 35271311]; PSMD10 (BioGRID) [PMID 35831314]; PSMD13 (BioGRID) [PMID 35831314]; PSMD6 (BioGRID) [PMID 35831314]; PSME1 (BioGRID) [PMID 35831314]; PSME3 (BioGRID) [PMID 29934401, 35271311]; PTBP3 (BioGRID) [PMID 35271311]; PTN (IntAct/BioGRID/HPRD) [PMID 16169070]; PTPN1 (BioGRID) [PMID 35831314]; PUM1 (BioGRID) [PMID 35271311]; QARS1 (BioGRID) [PMID 35271311, 35831314]; QRICH1 (BioGRID) [PMID 35271311]; RAB11A (BioGRID) [PMID 37232246]; RAB1B (BioGRID) [PMID 35271311]; RAB25 (BioGRID) [PMID 37232246]; RAB4A (BioGRID) [PMID 37232246]; RAB7A (BioGRID) [PMID 35271311]; RAB8A (BioGRID) [PMID 35271311]; RABEP1 (BioGRID) [PMID 35831314]; RAC1 (BioGRID) [PMID 35271311]; RACGAP1 (BioGRID) [PMID 35271311]; RACK1 (BioGRID) [PMID 35271311].
CAPZB interacts with RAD18 (BioGRID) [PMID 27377895]; RAD50 (BioGRID) [PMID 35831314]; RAF1 (IntAct) [PMID 37045861]; RAI1 (BioGRID) [PMID 35271311]; RAI14 (BioGRID) [PMID 35271311]; RARA (BioGRID) [PMID 35271311]; RARS1 (BioGRID) [PMID 35271311]; RASA1 (IntAct/BioGRID) [PMID 31980649]; RAVER1 (BioGRID) [PMID 35271311]; RBBP4 (BioGRID) [PMID 35271311]; RBBP6 (BioGRID) [PMID 35271311]; RBFOX1 (BioGRID) [PMID 35271311]; RBM14 (BioGRID) [PMID 35271311]; RBM39 (BioGRID) [PMID 28302793]; RBM5 (BioGRID) [PMID 35271311]; RBMX (BioGRID) [PMID 35271311]; RBX1 (BioGRID) [PMID 35271311]; RC3H1 (BioGRID) [PMID 30209976]; RC3H2 (BioGRID) [PMID 30209976]; RCC2 (BioGRID) [PMID 35271311, 35831314]; RCSD1 (IntAct/BioGRID) [PMID 28514442, 33961781]; RECQL4 (BioGRID) [PMID 29229926]; REPS1 (BioGRID) [PMID 35271311]; RET (BioGRID) [PMID 35271311]; RFC4 (BioGRID) [PMID 35271311].
CAPZB interacts with RFLNB (BioGRID) [PMID 35271311]; RHOBTB2 (BioGRID) [PMID 31871319]; RHOD (BioGRID) [PMID 31871319]; RHOF (BioGRID) [PMID 31871319]; RHOV (BioGRID) [PMID 31871319]; RIN3 (IntAct/BioGRID) [PMID 32552912]; RIOK2 (BioGRID) [PMID 35271311]; RIPK3 (IntAct) [PMID 14743216]; RND3 (BioGRID) [PMID 31871319]; RNF113A (BioGRID) [PMID 35819319]; RNF138 (BioGRID) [PMID 27684187]; RNF169 (BioGRID) [PMID 28325877]; RNF20 (BioGRID) [PMID 35831314]; RNF38 (BioGRID) [PMID 35568845]; RNF40 (BioGRID) [PMID 35831314]; RNGTT (BioGRID) [PMID 35271311]; RPA1 (BioGRID) [PMID 35271311]; RPA2 (BioGRID) [PMID 35271311]; RPA3 (BioGRID) [PMID 35271311]; RPAP3 (BioGRID) [PMID 26344197]; RPGRIP1L (IntAct/BioGRID) [PMID 26638075]; RPL10 (BioGRID) [PMID 35271311]; RPL10A (BioGRID) [PMID 35271311]; RPL11 (BioGRID) [PMID 35271311]; RPL12 (BioGRID) [PMID 35271311].
CAPZB interacts with RPL13 (BioGRID) [PMID 35271311]; RPL13A (BioGRID) [PMID 35271311]; RPL14 (BioGRID) [PMID 35271311]; RPL15 (BioGRID) [PMID 35271311]; RPL17 (BioGRID) [PMID 35271311]; RPL18 (BioGRID) [PMID 35271311]; RPL18A (BioGRID) [PMID 35271311]; RPL19 (BioGRID) [PMID 35271311]; RPL21 (BioGRID) [PMID 35271311]; RPL22 (BioGRID) [PMID 35271311]; RPL23 (BioGRID) [PMID 35271311]; RPL23A (BioGRID) [PMID 35271311]; RPL24 (BioGRID) [PMID 35271311]; RPL26L1 (BioGRID) [PMID 35271311]; RPL27 (BioGRID) [PMID 35271311]; RPL27A (BioGRID) [PMID 35271311]; RPL28 (BioGRID) [PMID 35271311]; RPL29 (BioGRID) [PMID 35271311]; RPL3 (BioGRID) [PMID 35271311]; RPL30 (BioGRID) [PMID 35271311]; RPL31 (BioGRID) [PMID 35271311]; RPL32 (BioGRID) [PMID 35271311]; RPL34 (BioGRID) [PMID 35271311]; RPL35 (BioGRID) [PMID 35271311]; RPL36 (BioGRID) [PMID 35271311].
CAPZB interacts with RPL36AL (BioGRID) [PMID 35271311]; RPL37A (BioGRID) [PMID 35271311]; RPL38 (BioGRID) [PMID 35271311]; RPL39 (BioGRID) [PMID 35271311]; RPL4 (BioGRID) [PMID 35271311]; RPL5 (BioGRID) [PMID 35271311]; RPL6 (BioGRID) [PMID 35271311]; RPL7 (BioGRID) [PMID 35271311]; RPL7A (BioGRID) [PMID 35271311]; RPL8 (BioGRID) [PMID 35271311]; RPL9 (BioGRID) [PMID 35271311]; RPL9P7 (BioGRID) [PMID 35271311]; RPL9P8 (BioGRID) [PMID 35271311]; RPLP0 (BioGRID) [PMID 35271311]; RPLP1 (BioGRID) [PMID 35271311]; RPLP2 (BioGRID) [PMID 35271311]; RPN1 (BioGRID) [PMID 35271311]; RPP14 (IntAct/BioGRID) [PMID 21900206]; RPS10 (BioGRID) [PMID 35271311]; RPS11 (BioGRID) [PMID 35271311]; RPS12 (BioGRID) [PMID 35271311]; RPS13 (BioGRID) [PMID 35271311]; RPS14 (BioGRID) [PMID 35271311]; RPS15 (BioGRID) [PMID 35271311]; RPS15A (BioGRID) [PMID 35271311].
CAPZB interacts with RPS16 (BioGRID) [PMID 35271311]; RPS17 (BioGRID) [PMID 35271311]; RPS18 (BioGRID) [PMID 35271311]; RPS19 (BioGRID) [PMID 35271311]; RPS2 (BioGRID) [PMID 35271311]; RPS20 (BioGRID) [PMID 35271311, 35831314]; RPS21 (BioGRID) [PMID 35271311]; RPS23 (BioGRID) [PMID 35271311]; RPS24 (BioGRID) [PMID 35271311]; RPS25 (BioGRID) [PMID 35271311]; RPS26 (BioGRID) [PMID 35271311]; RPS27 (BioGRID) [PMID 35271311]; RPS27A (BioGRID) [PMID 35271311]; RPS27L (BioGRID) [PMID 35271311]; RPS28 (BioGRID) [PMID 35271311]; RPS29 (BioGRID) [PMID 35271311]; RPS3 (BioGRID) [PMID 35271311]; RPS3A (BioGRID) [PMID 35271311]; RPS4X (BioGRID) [PMID 35271311]; RPS5 (BioGRID) [PMID 35271311]; RPS6 (BioGRID) [PMID 35271311]; RPS7 (BioGRID) [PMID 35271311]; RPS8 (BioGRID) [PMID 35271311]; RPS9 (BioGRID) [PMID 35271311]; RPSA (BioGRID) [PMID 35271311].
CAPZB interacts with RRBP1 (BioGRID) [PMID 35271311]; RSF1 (BioGRID) [PMID 35271311]; RTCB (BioGRID) [PMID 35271311]; RTKN (BioGRID) [PMID 35271311]; RTKN2 (BioGRID) [PMID 35271311]; RTRAF (BioGRID) [PMID 35271311]; RUFY1 (BioGRID) [PMID 35831314, 36282215]; RUVBL1 (BioGRID) [PMID 35271311]; RUVBL2 (BioGRID) [PMID 35271311]; S100A2 (BioGRID) [PMID 35831314]; SCAMP3 (BioGRID) [PMID 35271311]; SCARB2 (IntAct/BioGRID) [PMID 30833792]; SCYL1 (BioGRID) [PMID 35271311]; SEC24D (BioGRID) [PMID 35271311]; SEC61A1 (BioGRID) [PMID 35271311]; SERBP1 (BioGRID) [PMID 35271311]; SERPINA5 (IntAct) [PMID 24388360]; SETSIP (BioGRID) [PMID 35271311]; SF1 (BioGRID) [PMID 35271311]; SGO2 (BioGRID) [PMID 35271311]; SGPL1 (BioGRID) [PMID 35271311]; SH3BGRL (IntAct/BioGRID) [PMID 31980649]; SH3BGRL2 (BioGRID) [PMID 35271311]; SH3BP1 (BioGRID) [PMID 33961781, 35271311]; SH3D19 (BioGRID) [PMID 35271311].
CAPZB interacts with SH3KBP1 (IntAct/BioGRID) [PMID 23178720, 28514442, 31980649, 33961781, 35271311, 35831314]; SHCBP1 (BioGRID) [PMID 35271311]; SHTN1 (BioGRID) [PMID 35831314]; SIPA1L3 (BioGRID) [PMID 35271311]; SIRPA (BioGRID) [PMID 19299420]; SIRT5 (BioGRID) [PMID 35271311]; SIRT6 (BioGRID) [PMID 24169447]; SKIC3 (BioGRID) [PMID 35271311]; SKP1 (BioGRID) [PMID 35271311]; SLC1A5 (BioGRID) [PMID 35271311]; SLC25A1 (BioGRID) [PMID 27684187]; SLC25A5 (BioGRID) [PMID 35271311]; SMARCC1 (BioGRID) [PMID 35271311]; SMC2 (BioGRID) [PMID 35271311]; SMS (BioGRID) [PMID 35831314]; SMTN (BioGRID) [PMID 35271311]; SNRPC (BioGRID) [PMID 35271311]; SNRPD1 (BioGRID) [PMID 35271311]; SNRPD2 (BioGRID) [PMID 35271311]; SNRPD3 (BioGRID) [PMID 35271311]; SNRPF (BioGRID) [PMID 35271311]; SNX27 (BioGRID) [PMID 34315543, 35831314]; SNX30 (BioGRID) [PMID 35271311]; SOS1 (BioGRID) [PMID 35271311]; SOWAHC (BioGRID) [PMID 35271311].
CAPZB interacts with SOX2 (BioGRID) [PMID 21280222]; SP1 (BioGRID) [PMID 22266860, 35271311]; SPART (BioGRID) [PMID 35271311]; SPAST (BioGRID) [PMID 35271311]; SPECC1 (BioGRID) [PMID 35271311]; SPECC1L (BioGRID) [PMID 35271311]; SPTAN1 (BioGRID) [PMID 35271311]; SPTBN1 (BioGRID) [PMID 35271311]; SQSTM1 (BioGRID) [PMID 35271311]; SRP19 (BioGRID) [PMID 35271311]; SRP54 (BioGRID) [PMID 35271311]; SRP68 (BioGRID) [PMID 35271311]; SRP9 (BioGRID) [PMID 35271311]; SRPRB (BioGRID) [PMID 35271311]; SRSF1 (BioGRID) [PMID 35271311]; SRSF3 (BioGRID) [PMID 35831314]; SSB (BioGRID) [PMID 35831314]; SSBP1 (BioGRID) [PMID 35271311]; SSR3 (BioGRID) [PMID 35271311]; SSR4 (BioGRID) [PMID 35271311]; STAP1 (BioGRID) [PMID 26186194]; STAU1 (BioGRID) [PMID 35271311]; STIP1 (BioGRID) [PMID 35271311]; STK26 (BioGRID) [PMID 35271311]; STOML2 (BioGRID) [PMID 35271311].
CAPZB interacts with STRAP (BioGRID) [PMID 35271311, 35831314]; STRN (BioGRID) [PMID 35271311]; STYX (BioGRID) [PMID 27432908]; SUGT1 (BioGRID) [PMID 35271311]; SVIL (BioGRID) [PMID 33961781, 35271311]; SYN2 (BioGRID) [PMID 35271311]; SYNCRIP (BioGRID) [PMID 35271311]; SYNPO (IntAct/BioGRID) [PMID 26496610]; TAB1 (BioGRID) [PMID 35271311]; TACC2 (BioGRID) [PMID 35831314]; TAOK3 (BioGRID) [PMID 35831314]; TBC1D15 (BioGRID) [PMID 35271311]; TBC1D17 (BioGRID) [PMID 35271311]; TBCK (IntAct/BioGRID) [PMID 32707033]; TBL1XR1 (BioGRID) [PMID 35271311]; TCP1 (BioGRID) [PMID 35271311]; TES (BioGRID) [PMID 28378594]; TFG (BioGRID) [PMID 35271311]; TFRC (BioGRID) [PMID 35271311]; THOC3 (BioGRID) [PMID 35271311]; TIMM13 (BioGRID) [PMID 35271311]; TIMM8B (BioGRID) [PMID 35271311]; TIPRL (BioGRID) [PMID 35831314]; TJP1 (BioGRID) [PMID 35271311]; TJP2 (BioGRID) [PMID 35271311].
CAPZB interacts with TMCO1 (BioGRID) [PMID 35271311]; TMOD1 (BioGRID) [PMID 35271311]; TMOD2 (BioGRID) [PMID 35271311]; TMOD3 (BioGRID) [PMID 26344197, 35271311]; TMPO (BioGRID) [PMID 35271311]; TNKS1BP1 (IntAct/BioGRID) [PMID 33787085, 33961781, 35271311]; TNPO1 (BioGRID) [PMID 35271311]; TNRC6B (BioGRID) [PMID 35271311]; TOMM40 (BioGRID) [PMID 26344197, 35271311]; TOP2A (BioGRID) [PMID 35271311]; TOP2B (BioGRID) [PMID 35271311]; TP53 (BioGRID) [PMID 25144556]; TP53BP1 (BioGRID) [PMID 22990118]; TPM1 (BioGRID) [PMID 35271311]; TPM2 (BioGRID) [PMID 26344197]; TPM3 (BioGRID) [PMID 35271311]; TPM4 (BioGRID) [PMID 35271311]; TPP2 (BioGRID) [PMID 35271311]; TPR (BioGRID) [PMID 35271311]; TRAF6 (IntAct) [PMID 17353931]; TRIM14 (BioGRID) [PMID 29053956]; TRIM25 (BioGRID) [PMID 29117863]; TRIM28 (BioGRID) [PMID 35271311, 35831314]; TRIM37 (BioGRID) [PMID 33194618]; TRIM67 (BioGRID) [PMID 36215168].
CAPZB interacts with TRMT6 (BioGRID) [PMID 35271311]; TSN (BioGRID) [PMID 35831314]; TSNAX (BioGRID) [PMID 35831314]; TSR1 (BioGRID) [PMID 35271311]; TTC4 (BioGRID) [PMID 35271311, 35831314]; TUBA1A (IntAct) [PMID 27291054]; TUBA1C (BioGRID) [PMID 35271311]; TUBB (BioGRID) [PMID 35271311]; TUBB3 (IntAct/BioGRID) [PMID 22863883, 27291054]; TUBB4B (BioGRID) [PMID 35271311]; TWF1 (IntAct/BioGRID) [PMID 32707033, 35271311]; TWF2 (IntAct/BioGRID) [PMID 17353931, 35271311]; TXN (BioGRID) [PMID 35271311]; TXN2 (BioGRID) [PMID 35271311]; TXNDC5 (BioGRID) [PMID 35271311]; U2AF2 (BioGRID) [PMID 26641092, 35271311]; UBAP2L (BioGRID) [PMID 35271311]; UBC (IntAct) [PMID 26496610]; UBE2M (BioGRID) [PMID 28581483]; UBE2O (BioGRID) [PMID 34921745, 35271311, 36273042]; UBE2Q2 (BioGRID) [PMID 16300736]; UBE3B (BioGRID) [PMID 35271311]; UBE3D (BioGRID) [PMID 35271311]; UBL7 (BioGRID) [PMID 26344197]; UBN2 (BioGRID) [PMID 35271311].
CAPZB interacts with UBQLN4 (BioGRID) [PMID 35271311]; UBR5 (BioGRID) [PMID 33777788, 35271311]; UBR7 (BioGRID) [PMID 35831314]; UCHL5 (BioGRID) [PMID 35271311]; UFL1 (BioGRID) [PMID 32807901]; UIMC1 (IntAct/BioGRID) [PMID 19615732]; UNC45A (BioGRID) [PMID 35271311]; UPF1 (BioGRID) [PMID 35271311]; UQCC2 (BioGRID) [PMID 35271311]; USP11 (BioGRID) [PMID 36490346]; USP14 (BioGRID) [PMID 30425250]; USP22 (BioGRID) [PMID 35271311]; USP7 (BioGRID) [PMID 35271311]; VAPA (BioGRID) [PMID 35271311]; VAPB (BioGRID) [PMID 35271311]; VASP (BioGRID) [PMID 35271311]; VCAM1 (IntAct/BioGRID) [PMID 19738201, 22623428]; VCL (IntAct/BioGRID) [PMID 26496610]; VCP (BioGRID) [PMID 29540532]; VHL (BioGRID) [PMID 22234250]; VIM (BioGRID) [PMID 35271311]; VIRMA (BioGRID) [PMID 29507755]; VMP1 (IntAct/BioGRID) [PMID 30833792]; VPS26A (IntAct/BioGRID) [PMID 26496610, 35271311]; VPS29 (BioGRID) [PMID 35271311].
CAPZB interacts with VPS35 (BioGRID) [PMID 35271311]; VPS35L (BioGRID) [PMID 35271311]; WARS1 (BioGRID) [PMID 35831314]; WASF3 (BioGRID) [PMID 35271311]; WASH3P (BioGRID) [PMID 33961781]; WASH6P (BioGRID) [PMID 33961781]; WASHC1 (BioGRID) [PMID 35271311]; WASHC2A (BioGRID) [PMID 33961781, 35271311, 35831314]; WASHC2C (BioGRID) [PMID 22070227, 33961781, 35271311, 35831314]; WASHC3 (BioGRID) [PMID 33961781, 35271311, 35831314]; WASHC4 (BioGRID) [PMID 33961781, 35271311, 35831314]; WASHC5 (IntAct/BioGRID) [PMID 28514442, 33961781, 35271311, 35831314]; WDR1 (BioGRID) [PMID 35271311]; WDR24 (BioGRID) [PMID 35271311]; WDR5 (BioGRID) [PMID 35271311]; WWP2 (BioGRID) [PMID 31048545]; XRCC6 (BioGRID) [PMID 35271311]; XRN1 (BioGRID) [PMID 35271311]; YAP1 (BioGRID) [PMID 27684187]; YARS2 (BioGRID) [PMID 35271311]; YBX1 (BioGRID) [PMID 35271311]; YWHAB (BioGRID) [PMID 35271311]; YWHAE (BioGRID) [PMID 35271311]; YWHAG (IntAct/BioGRID) [PMID 35271311, 36931259]; YWHAH (BioGRID) [PMID 35271311].
CAPZB interacts with YWHAQ (BioGRID) [PMID 35271311]; YWHAZ (BioGRID) [PMID 35271311]; YY1 (BioGRID) [PMID 35271311]; ZBTB18 (IntAct) [PMID 35800763]; ZBTB33 (BioGRID) [PMID 35271311]; ZC3H15 (BioGRID) [PMID 35271311]; ZC3HAV1L (BioGRID) [PMID 35271311]; ZHX1 (BioGRID) [PMID 35271311]; ZNF281 (BioGRID) [PMID 35271311]; ZNF585A (BioGRID) [PMID 26496610]; ZRANB1 (BioGRID) [PMID 35944360].
CAPZB is in a complex with AMOT (CORUM) [PMID 16678097]; AP3B1 (CORUM) [PMID 23676666]; ARHGAP17 (CORUM) [PMID 16678097]; ARHGEF1 (CORUM) [PMID 23676666]; ARHGEF2 (CORUM) [PMID 23676666]; CAPZA1 (CORUM) [PMID 16678097, 20498093, 23676666]; CAPZA3 (CORUM) [PMID 28104696]; CD2AP (CORUM) [PMID 16678097]; CLTC (CORUM) [PMID 23676666]; DNM2 (CORUM) [PMID 23676666]; DOCK7 (CORUM) [PMID 23676666]; FKBP15 (CORUM) [PMID 23676666]; NEDD4 (CORUM) [PMID 23676666]; PALS1 (CORUM) [PMID 16678097]; PATJ (CORUM) [PMID 16678097]; PI4K2A (CORUM) [PMID 23676666]; SH3KBP1 (CORUM) [PMID 16678097]; WASHC1 (CORUM) [PMID 20498093]; WASHC2A (CORUM) [PMID 23676666]; WASHC2C (CORUM) [PMID 20498093]; WASHC3 (CORUM) [PMID 20498093]; WASHC4 (CORUM) [PMID 20498093, 23676666]; WASHC5 (CORUM) [PMID 20498093, 23676666].